Set: polyadenylation
Species: Homo sapiens
Database: Harmonizome dataset GeneRIF Biological Term Annotations
Set type: biological term
Association: gene-biological term associations from literature-supported statements describing functions of genes
Measurement: association by literature curation

Genes (76):
- NGDN (neuroguidin)
- CALM3 (calmodulin 3)
- KDR (kinase insert domain receptor)
- SFPQ (splicing factor proline and glutamine rich)
- PDF (peptide deformylase, mitochondrial)
- SYMPK (symplekin scaffold protein)
- AKNA (AT-hook transcription factor)
- CPB2 (carboxypeptidase B2)
- PARN (poly(A)-specific ribonuclease)
- LRAT (lecithin retinol acyltransferase)
- COL2A1 (collagen type II alpha 1 chain)
- IGF1 (insulin like growth factor 1)
- CYP3A4 (cytochrome P450 family 3 subfamily A member 4)
- FIP1L1 (factor interacting with PAPOLA and CPSF1)
- HSF1 (heat shock transcription factor 1)
- HBA2 (hemoglobin subunit alpha 2)
- RNU1-1 (RNA, U1 small nuclear 1)
- MECP2 (methyl-CpG binding protein 2)
- FGF14 (fibroblast growth factor 14)
- CPEB1 (cytoplasmic polyadenylation element binding protein 1)
- SRSF1 (serine and arginine rich splicing factor 1)
- FKTN (fukutin)
- SNRPA (small nuclear ribonucleoprotein polypeptide A)
- CPEB4 (cytoplasmic polyadenylation element binding protein 4)
- ATP1B1 (ATPase Na+/K+ transporting subunit beta 1)
- GHRLOS (ghrelin opposite strand/antisense RNA)
- CPSF4 (cleavage and polyadenylation specific factor 4)
- HNRNPC (heterogeneous nuclear ribonucleoprotein C)
- ATR (ATR checkpoint kinase)
- TUT1 (terminal uridylyl transferase 1, U6 snRNA-specific)
- COL1A1 (collagen type I alpha 1 chain)
- COL9A1 (collagen type IX alpha 1 chain)
- LSM11 (LSM11, U7 small nuclear RNA associated)
- GNRHR (gonadotropin releasing hormone receptor)
- IL7R (interleukin 7 receptor)
- SLC1A2 (solute carrier family 1 member 2)
- FMR1 (fragile X messenger ribonucleoprotein 1)
- CPSF1 (cleavage and polyadenylation specific factor 1)
- PTGS2 (prostaglandin-endoperoxide synthase 2)
- MSH6 (mutS homolog 6)
- TCF7L2 (transcription factor 7 like 2)
- PDCD6IP (programmed cell death 6 interacting protein)
- PRMT2 (protein arginine methyltransferase 2)
- CSTF2T (cleavage stimulation factor subunit 2 tau variant)
- TENT4B (terminal nucleotidyltransferase 4B)
- ZNF143 (zinc finger protein 143)
- CREB3L2 (cAMP responsive element binding protein 3 like 2)
- ARMS2 (age-related maculopathy susceptibility 2)
- CPSF3 (cleavage and polyadenylation specific factor 3)
- COL1A2 (collagen type I alpha 2 chain)
- PTBP1 (polypyrimidine tract binding protein 1)
- GFAP (glial fibrillary acidic protein)
- CELF1 (CUGBP Elav-like family member 1)
- HNRNPK (heterogeneous nuclear ribonucleoprotein K)
- CASP8AP2 (caspase 8 associated protein 2)
- MID1 (midline 1)
- PARP1 (poly(ADP-ribose) polymerase 1)
- MAPKAP1 (MAPK associated protein 1)
- HNRNPL (heterogeneous nuclear ribonucleoprotein L)
- OAS1 (2'-5'-oligoadenylate synthetase 1)
- ECE1 (endothelin converting enzyme 1)
- HBB (hemoglobin subunit beta)
- HFE (homeostatic iron regulator)
- COG8 (component of oligomeric golgi complex 8)
- MOS (MOS proto-oncogene, serine/threonine kinase)
- TP53 (tumor protein p53)
- CSTF2 (cleavage stimulation factor subunit 2)
- NONO (non-POU domain containing octamer binding)
- NEAT1 (nuclear paraspeckle assembly transcript 1)
- SLC6A4 (solute carrier family 6 member 4)
- RDH10 (retinol dehydrogenase 10)
- PABPN1 (poly(A) binding protein nuclear 1)
- TNPO3 (transportin 3)
- TENT2 (terminal nucleotidyltransferase 2)
- THOC5 (THO complex subunit 5)
- CPSF6 (cleavage and polyadenylation specific factor 6)
